GO term: regulation of skeletal muscle fiber development
Species: Macaca mulatta
Database: Gene Ontology annotations
Description: Any process that modulates the frequency, rate or extent of skeletal muscle fiber development. Muscle fibers are formed by the maturation of myotubes. They can be classed as slow, intermediate/fast or fast.
Identifier: GO:0048742
Synonyms: regulation of skeletal muscle fibre development; regulation of skeletal myofiber development; regulation of skeletal myofibre development
Parent terms: is a regulation of myotube differentiation; is a regulation of cell development
Regulates: regulates skeletal muscle fiber development
Child terms with annotated genes: positive regulation of skeletal muscle fiber development (7)
Aspect: biological process
Evidence codes: IBA biological aspect of ancestor

Genes annotated directly (1):
- FBXO22 (F-box protein 22): involved in, IBA

Further genes annotated to more specific terms (7):
ACTN3, LMOD3, MYF5, MYF6, MYOD1, MYOG, SHOX2
